# ATPase-coupled lipid transmembrane transporter activity (GO:0034040)

Organism: Homo sapiens
Source: miEAA, GO Annotations indirect mature

microRNAs (44):
- hsa-let-7b-5p
- hsa-miR-1-3p
- hsa-miR-1249-3p
- hsa-miR-125b-5p
- hsa-miR-1291
- hsa-miR-1295b-5p
- hsa-miR-1323
- hsa-miR-134-5p
- hsa-miR-145-5p
- hsa-miR-16-5p
- hsa-miR-1825
- hsa-miR-1912-3p
- hsa-miR-199a-5p
- hsa-miR-199b-5p
- hsa-miR-224-5p
- hsa-miR-23b-3p
- hsa-miR-3130-5p
- hsa-miR-3180-5p
- hsa-miR-329-3p
- hsa-miR-335-5p
- hsa-miR-339-5p
- hsa-miR-345-5p
- hsa-miR-361-3p
- hsa-miR-362-3p
- hsa-miR-3679-3p
- hsa-miR-4287
- hsa-miR-4482-5p
- hsa-miR-4685-3p
- hsa-miR-5088-3p
- hsa-miR-5195-3p
- hsa-miR-520d-5p
- hsa-miR-524-5p
- hsa-miR-548o-3p
- hsa-miR-5582-3p
- hsa-miR-615-3p
- hsa-miR-642a-3p
- hsa-miR-642b-3p
- hsa-miR-660-5p
- hsa-miR-6730-3p
- hsa-miR-6734-3p
- hsa-miR-6887-3p
- hsa-miR-7-5p
- hsa-miR-9-5p
- hsa-miR-98-5p
